GO term: endoplasmic reticulum tubular network organization
Species: Dictyostelium discoideum
Database: Gene Ontology annotations
Description: A process that is carried out at the cellular level which results in the assembly, arrangement of constituent parts, or disassembly of the endoplasmic reticulum (ER) tubular network. The ER tubular network is the ER part that that has membranes with high curvature in cross-section.
Identifier: GO:0071786
Synonyms: endoplasmic reticulum tubular network organisation; ER tubular network organisation; ER tubular network organization
Parent terms: is a endoplasmic reticulum organization
Child terms with annotated genes: endoplasmic reticulum tubular network maintenance (1)
Aspect: biological process
Evidence codes: IBA biological aspect of ancestor; IEA electronic annotation

Genes annotated directly (2):
- DDB_G0289961 (transmembrane protein): involved in, IEA; IBA
- tmem33 (TMEM33 family protein): involved in, IBA
